# canonical Wnt signaling pathway involved in positive regulation of epithelial to mesenchymal transition (GO:0044334)

Organism: Rattus norvegicus
Source: miEAA, GO Annotations indirect mature

microRNAs (1):
- rno-miR-200a-3p
